Organism: Mus musculus
Source: Rat Genome Database disease ontology annotations
Evidence codes: IDA direct assay; IEP expression pattern; IMP mutant phenotype; ISO sequence orthology

Genes annotated directly (11):
- Csf1r (colony stimulating factor 1 receptor): ameliorates, IMP PMID:20008303
- Myd88 (myeloid differentiation primary response gene 88): treatment, IMP PMID:26111447
- Mapk14 (mitogen-activated protein kinase 14): ameliorates, IMP PMID:29907597
- Il18 (interleukin 18): treatment, IMP PMID:16767432
- Txnrd1 (thioredoxin reductase 1): ISO from CTD PMID:16565519
- Jam3 (junction adhesion molecule 3): IMP PMID:15994945
- Coq7 (demethyl-Q 7): susceptibility, IMP PMID:23166727
- Irak3 (interleukin-1 receptor-associated kinase 3): ISO PMID:21278795
- Il2 (interleukin 2): treatment, IDA PMID:9399664
- C3 (complement component 3): treatment, IEP PMID:16947020
- Lect2 (leukocyte cell-derived chemotaxin 2): ISO from CTD PMID:30453282

Disease: Carcinoma, Lewis Lung
A carcinoma discovered by Dr. Margaret R. Lewis of the Wistar Institute in 1951. This tumor originated spontaneously as a carcinoma of the lung of a C57BL mouse. The tumor does not appear to be grossly hemorrhagic and the majority of the tumor tissue is a semifirm homogeneous mass. (From Cancer Chemother Rep 2 1972 Nov;(3)1:325) It is also called 3LL and LLC and is used as a transplantable malignancy.
Identifier: DOID:9003690
Parent terms: is a carcinoma; is a Experimental Neoplasms
